Set: H3K9me3 CH12.LX mm9
Species: Mus musculus
Database: Enrichr library ENCODE Histone Modifications 2015
Set type: genes marked by a histone modification in a cell type, from ChIP-seq
Resource: http://genome.ucsc.edu/ENCODE/downloads.html

Genes (2689):
0610009L18Rik, 1110032F04Rik, 1500009L16Rik, 1500011B03Rik, 1600019K03Rik, 1700001F09Rik, 1700003H04Rik, 1700006A11Rik, 1700006F04Rik, 1700009J07Rik, 1700009N14Rik, 1700010I02Rik, 1700010K23Rik, 1700013H16Rik, 1700018B24Rik, 1700019M22Rik, 1700020G17Rik, 1700020L24Rik, 1700022A22Rik, 1700023F02Rik, 1700025K24Rik, 1700026F02Rik, 1700027H10Rik, 1700028I16Rik, 1700028P15Rik,
1700029M20Rik, 1700029N11Rik, 1700030F04Rik, 1700030N03Rik, 1700039E22Rik, 1700044K03Rik, 1700046C09Rik, 1700047E10Rik, 1700047G03Rik, 1700049L16Rik, 1700054K19Rik, 1700071M16Rik, 1700084F23Rik, 1700095A21Rik, 1700096J18Rik, 1700097N02Rik, 1700101O22Rik, 1700109H08Rik, 1700110I01Rik, 1700120G07Rik, 1700123O21Rik, 1810007C17Rik, 1810019D21Rik, 2310002L09Rik, 2310009B15Rik,
2310065F04Rik, 2410003L11Rik, 2410018L13Rik, 2410021H03Rik, 2510009E07Rik, 2610035F20Rik, 2610316D01Rik, 2610524H06Rik, 2700069I18Rik, 2810032G03Rik, 2810047C21Rik1, 2810408M09RIK, 2810433D01Rik, 2810459M11Rik, 2900052N01Rik, 3100003L05Rik, 3110009F21Rik, 3110039M20Rik, 3830403N18Rik, 3830408C21Rik, 4921533I20Rik, 4922502N22Rik, 4930402F11Rik, 4930405D11Rik, 4930433B08Rik,
4930448H16Rik, 4930448I06Rik, 4930448I18Rik, 4930449E01Rik, 4930455J16Rik, 4930470P17Rik, 4930471C04Rik, 4930474G06Rik, 4930474H20Rik, 4930474N05Rik, 4930478L05Rik, 4930483O08Rik, 4930486L24Rik, 4930500F04Rik, 4930503E14Rik, 4930503E24Rik, 4930509J09Rik, 4930515B02Rik, 4930519D14Rik, 4930519F09Rik, 4930519F24Rik, 4930519H02Rik, 4930520P13Rik, 4930523O13Rik, 4930524C18Rik,
4930527G23Rik, 4930529C04Rik, 4930529K09Rik, 4930545E07Rik, 4930548G14Rik, 4930556G01Rik, 4930556M19Rik, 4930567J20Rik, 4930570G19Rik, 4930572K03Rik, 4930578E11Rik, 4930583P06Rik, 4930590L20Rik, 4930591A17Rik, 4930596D02Rik, 4930599N23Rik, 4931420L22Rik, 4931429L15Rik, 4931431C16Rik, 4932414J04Rik, 4932414N04Rik, 4932441J04Rik, 4933402J10Rik, 4933404K08Rik, 4933404O12Rik,
4933405O20Rik, 4933406D12Rik, 4933406F09Rik, 4933408N05Rik, 4933409G03Rik, 4933412E12Rik, 4933421I07Rik, 4933424G06Rik, 4933427I22Rik, 4933430N04Rik, 4933438K21Rik, 5330411J11Rik, 5430440P10Rik, 5730488B01Rik, 5730507C01Rik, 6430548M08Rik, 6430706D22Rik, 6820408C15Rik, 9030624G23Rik, 9130008F23Rik, 9230105E05Rik, 9330162B11Rik, 9430015G10Rik, 9430021M05Rik, 9430069I07Rik,
9430083A17Rik, 9530052E02Rik, 9530068E07Rik, 9530080O11Rik, 9930014A18Rik, A230057D06Rik, A230070E04Rik, A230077H06Rik, A330049N07Rik, A330076H08Rik, A530013C23Rik, A630010A05Rik, A630019I02Rik, A630077J23Rik, A730008H23Rik, A730020E08Rik, A730043L09Rik, A830018L16Rik, Aadacl3, Loricrin, Dcc, Abcg2, Abhd15, Abtb3, Acadl,
Ace3, Acmsd, Acot1, Acot10, Acot3, Acot4, Acot6, Acsl5, Acss3, Actg1, Actl6b, Acy3, Adam12, Adam26a, Adam26b, Adam34, Adam34l, Adamts17, Adamts18, Adamts19, Adamts2, Adamts5, Adamts1, Adamts9, Adamtsl1, Adap2,
Adarb1, Adcy1, Adcy2, Adcy3, Adcy5, Adcy8, Adcy9, Adcyap1, Adgra3, Adgrb3, Adgrd1, Adgre5, Adgrf1, Adgrf5, Adgrl3, Adgrl4, Adra1a, Adra1d, Adra2a, Adra2c, Adrb1, Adrb2, Adrb3, Aebp1, AF251705,
AF357355, Aff2, AI115009, AI314831, AI429214, AI504432, AI506816, AI606473, AI661453, Airn, Ajap1, Ajm1, Ajuba, Ak5, Akain1, Aldh1a2, Aldoart1, Alk, Alox12, Alox12e, Alx1, Alx3, Alyreffm13, Alyreffm15, Alyreffm4,
Alyreffm6, Alyreffm7, Alyreffm8, Alyreffm9, Amer2, Amot, Amotl2, Amy2a5, Amy2b, Angptl6, Ank1, Ankef1, Ankrd33, Ankrd34a, Ankrd34b, Ankrd48, Ankrd63, Ankrd66, Anks6, Ano3, Ano5, Aox3, Ap1b1, Ap5z1, Apba2,
Apbb2, Apip, Aplp1, Apobec3, Aqp5, Aqp6, Ar, Arhgap22, Arhgap27, Arhgap28, Arhgap29, Arhgap31, Arhgap42, Arhgdia, Arhgef10, Arhgef16, Arhgef17, Arhgef26, Arhgef7, Arl4c, Asb18, Asb2, Ascl1, Ascl2, Bnc1,
Asphd1, Astn2, Asxl3, Ate1, Atf3, Atf7ip, Atf7ip2, Atg4c, Atoh1, Atp10a, Atp5mc2, Atp8b1, Atp9a, AU022751, AU022754, Avpr1a, AY512931, AY761185, B130024G19Rik, B230208H11Rik, B230209E15Rik, B230323A14Rik, B3galt1, B4galnt1, B4galt4,
Bahcc1, Baiap2l1, Barhl2, Barx1, Barx2, Basp1, Bbox1, BC005561, BC021614, BC021891, BC030500, BC030867, BC048562, BC051019, BC051537, BC052688, BC061212, BC061237, Bcan, Bcas1os2, Bccip, Bcl11b, Bcl2l14, Bdh2, Bean1,
Bend4, Best1, Bglap3, Bhlhe22, Bhlhe23, Bicc1, Bicdl2, Bmp2, Bmp4, Bmp6, Bmp7, Bmp8b, Bmper, Bnc2, Bola1, Boll, Bpifa5, Brinp3, Brwd1, Btbd3, Btbd35f12, Btbd35f16, Btbd35f2, Btbd35f27, Btbd35f3,
Btbd35f4, Btbd35f5, Btbd35f7, Btnl6, C030007H22Rik, C130021I20Rik, C1ql1, C1ql2, C1ql4, C2cd4a, C2cd4b, C2cd4d, C4b, C87414, C87977, C8a, C8b, Ca10, Ca2, Cables1, Cabp7, Cachd1, Cacna1a, Cacna1b, Cacna2d1,
Cacna2d3, Cacng1, Cacng4, Cadps, Cadps2, Camk1d, Camk1g, Camk2b, Camk2n2, Capn9, Capza3, Card14, Catsperg2, Cavin1, Cbln1, Cbln1os, Cbln2, Cbr2, Ccdc121rt2, Ccdc141, Ccdc177, Ccdc179, Ccdc187, Ccdc202, Ccdc69,
Ccdc85a, Ccr6, Ccser1, Cct6b, Cd209c, Cd300a, Cd300ld, Cd300lg, Cd40, Cdc14b, Cdc50b, Cdh1, Cdh10, Cdh11, Cdh12, Cdh18, Cdh2, Cdh22, Cdh7, Cdh8, Cdh9, Cdk5r2, Cdkn1a, Cdkn1c, Cdr2l,
Cdx1, Cdx2, Cebpa, Cebpb, Cebpd, Celsr1, Celsr2, Celsr3, Cep164, Cep290, Cfap107, Cfap73, Cfap92, Cgas, Chat, Chl1, Chodl, Chrna7, Chst2, Chst8, Chsy3, Ciart, Cib2, Cimap1b, Cimip3,
Cimip4, Cimip5, Ckb, Cks1brt, CLCA4, Clca4c-ps, Clcn4, Cldn14, Cldn34c1, Cldn5, Cldn7, Clgn, Clic6, Clmb, Clpb, Clstn2, Clvs2, Cmtm4, Cndp1, Cnnm1, Cnpy3, Cnr1, Cntln, Cntn4, Cntn6,
Cntnap2, Cntnap4, Cntnap5a, Cntnap5b, Coch, Col11a1, Col26a1, Col2a1, Col4a1, Col4a2, Colec12, Colgalt2, Comp, Copb1, Cops7a, Cpeb1, Cpne8, Creg2, Crhr1, Crip2, Crisp2, Crmp1, Crnde, Csf2ra, Cspg5,
Csrnp3, Csrp2, Csta2, Ctag2, Ctbp2, Ctdspl, Ctif, Ctnna1, Ctnna2, Ctnnd2, Ctrb1, Cts6, Cts7, Cts8, Ctsj, Ctsll3, Ctsm, Ctsq, Ctsr, Cttnbp2, Ctxn2, Cux1, Cxadr, Cxcl12, Cxcl16,
Cyp1b1, Cyp21a1, Cyp26a1, Cyp2a4, Cyp2a5, Cyp2c40, Cyp2c67, Cyp2d12, Cyp2j11, Cyp2j5, Cyp2j6, Cyp2j8, Cyp2j9, Cyp39a1, Cyp3a11, Cyp3a16, Cyp3a44, Cyp46a1, Cyp4f37, Cyp7b1, Cypt12, D030025P21Rik, D030045P18Rik, D16Ertd519e, D1Pas1,
D430020J02Rik, D430036J16Rik, D630013N20Rik, D730005E14Rik, D730045A05Rik, D7Ertd443e, D930048N14Rik, Dab1, Dach1, Dact1, Dazl, DBC1, Dbx1, Dcaf12l1, Dcaf12l2, Dclk1, Dctn4, Ddah1, Ddn, Decr2, Defb23, Defb35, Defb36, Defb43, Defb7,
Dgke, Dhx40, Diaph2, Dio3, Dipk2a, Diras2, Disc1, Dlgap2, Dlgap4, Dlx1, Dlx2, Dlx3, Dlx6, Dlx6os2, Dmc1, Dmrt1, Dmrta1, Dmwd, Dnah8, Dnah9, Dnai2, Dock1, Dock5, Dock7, Dop1b,
Dpf1, Dpp10, Dpys, Drd3, Drd5, Drgx, Dscam, Dscc1, Dsel, Dsp, Dtd2, Dtx4, Dusp4, Dynll2, Dysf, E030030I06Rik, E130008D07Rik, E130114P18Rik, E530011L22Rik, Ebf2, Ecel1, Ecrg4, Edc3, Eddm13, Edil3,
Eef2, Efcab6, Efcc1, Efna5, Efnb2, Egfem1, Egr1, Egr2, Egr3, Egr4, Eid2, Eif2ak2, Eif2b5, Eif5a2, Elavl2, Elfn1, Emilin3, Emx1, Emx2, Emx2os, En1, En2, Endog, Endou, Enho,
Enox1, Enpp3, Eomes, Epas1, Nbl1, Epb41l4a, Epha2, Epha5, Epha6, Epha7, Epha8, Ephb2, Ephb3, Epn2, Epop, Eppk1, Erbb4, Erich1, Esp18, Esp24, Esp3, Esp38, Esp6, Esrp1, Esrp2,
Esrrg, EU599041, Eva1c, Evl, Evx2, Exoc7, Ext1, Eya4, F930015N05Rik, Fads2, Fam135a, Fam171a2, Fam181b, Fam184a, Fam20c, Fam217b, Fam222a, Fam228b, Fam240b, Fam241b, Fam246a, Fam43b, Fam78a, Fam78b, Fancf,
Fat4, Fblim1, Fbll1, Fbn2, Fbp2, Fbxl7, Fbxo27, Fbxo40, Fbxo46, Fbxo47, Fbxw15, Fcgbpl1, Fem1al, Fendrr, Fev, Fezf1, Fezf2, Fgf11, Fgf18, Fgf4, Fgf8, Fgfr1, Fgfr2, Fgfr3, Fgfrl1,
Fhod3, Fibin, Fign, Fignl2, Fjx1, Fli1, Flt1, Fmn2, Fndc3b, Folh1, Foxa1, Foxa2, Foxb1, Foxb2, Foxc1, Foxc2, Foxd1, Foxd2, Foxd4, Foxe1, Foxe3, Foxf1, Foxf2, Foxg1, Foxi3,
Foxl2, Foxl2os, Foxo3, Foxp2, Foxq1, Frat1, Frem2, Fry, Fscb, Fscn1, Fsd1, Fshb, Fsip1, Fst, Fstl3, Fstl4, Fstl5, Fut9, Fzd1, Fzd2, Fzd5, Fzd8, Fzd9, G630093K05Rik, G6pd2,
Gab1, Gabbr2, Gabra2, Gabra4, Gabrb3, Gabrd, Gabrg1, Gabrg3, Gad1, Gad1os, Gad2, Gal3st1, Galnt10, Galnt13, Galnt16, Galnt3, Galnt4, Galnt6, Galntl6, Galr2, Galr3, Garem1, Gas1, Gas2, Gas6,
Gata2, Gata6, Gbe1, Gcat, Gcgr, Gchfr, Gcnt4, Gdf7, Gdi2, Gfi1, Gfra1, Gimap6, Gipr, Gjb4, Gjb5, Gjc1, Gjd3, Gli3, Glra3, Glrp1, Gm10220, Gm10280, Gm10375, Gm10377, Gm10409,
Gm10413, Gm10416, Gm10488, Gm10653, Gm10665, Gm10677, Gm10745, Gm11166, Gm11190, Gm11240, Gm1140, Gm11426, Gm11541, Gm11762, Gm12130, Gm12505, Gm12695, Gm13003, Gm13034, Gm13040, Gm13043, Gm13057, Gm1322, Gm13238, Gm13271,
Gm13710, Gm13807, Gm13889, Gm13944, Gm14169, Gm14692, Gm15107, Gm15328, Gm15881, Gm16063, Gm16287, Gm16451, Gm16551, Gm16596, Gm16675, Gm16701, Gm17769, Gm17821, Gm19277, Gm19424, Gm19589, Gm19757, Gm19782, Gm20063, Gm20098,
Gm20110, Gm20187, Gm20268, Gm2027, Gm20356, Gm20362, Gm2042, Gm2381, Gm2516, Gm266, Gm3002, Gm3020, Gm3317, Gm3383, Gm3488, Gm3558, Gm3696, Gm4541, Gm4736, Gm4832, Gm4961, Gm5071, Gm5086, Gm5088, Gm5105,
Gm5334, Gm5347, Gm5458, Gm5468, Gm5577, Gm5591, Gm5795, Gm5796, Gm5797, Gm5891, Gm5925, Gm6194, Gm6277, Gm6416, Gm6455, Gm7104, Gm7134, Gm7538, Gm7550, Gm7977, Gm8096, Gm8179, Gm8267, Gm833, Gm9054,
Gm9758, Gm9839, Gm9962, Gnai1, Gnas, Gng10, Golim4, Gp1bb, Gp5, Gp9, Gpc1, Gpc2, Gpc6, Gpr135, Gpr149, Gpr150, Gpr157, Gpr158, Gpr171, Gpr176, Gpr179, Gpr180, Gpr25, Gpr27, Gpr31b,
Gpr37, Gpr4, Gpr62, Gpr88, Gprc5c, Gprin1, Gramd4, Grb10, Grhl2, Grid1, Grid2, Grik1, Grik3, Grin2b, Grin2d, Grin3a, Grip1, Grm6, Grm7, Gsc, Gsc2, Gsdma3, Gsg1, Gsta13, Gstp2,
Gstt4, Gsx1, Guca1b, H1f0, H1f10, H2-M2, H2ab1, H2bc27, Hand2, Hapln2, Hcn1, Hcn4, Hcst, Hdac5, Hdac7, Hddc3, Hdgfl3, Heatr5a, Hecw2, Henmt1, Hes2, Hey1, Hjurp, Hk1, Hmces,
Hmga1, Hmga1b, Hmx1, Hmx3, Hnf1b, Hnrnpa1l2-ps2, Homer2, Hook1, Hoxa4, Hoxa5, Hoxa6, Hoxa7, Hoxa9, Hoxb2, Hoxb7, Hoxb9, Hoxc11, Hoxc12, Hoxc13, Hoxc5, Hoxc9, Hoxd10, Hoxd13, Hoxd9, Hpgd,
Hrc, Hrh3, Hrk, Hs3st2, Hs3st3a1, Hs3st5, Hs6st3, Hsf4, Hsf5, Hspa1a, Hspa1b, Hspa1l, Hspa2, Htatip2, Htr1a, Htr1b, Htr2c, Htr6, Htr7, Htra4, Hunk, Hvcn1, Hykk, Id1, Id4,
Ide, Ifna13, Ifna6, Ifne, Igbp1b, Igdcc4, Igf1r, Igf2, Igf2bp1, Igf2bp2, Imp3, Igf2os, Igf2r, Igfbp1, Igfbp3, Igfbp7, Igsf21, Igsf9b, Ihh, Ikzf1, Il7, Ilkap, Impact, Ina, Inha,
Ins1, Insm1, Insm2, Insyn2a, Iqsec3, Irak3, Irgc, Irs1, Irs2, Ism1, Itm2c, Itpripl1, Izumo1, Jag1, Jag2, Jakmip3, Jam3, Jkampl, Jmjd1c, Jph3, Kbtbd6, Kbtbd7, Kcna3, Kcna4, Kcna6,
Kcna7, Kcnab2, Kcnc1, Kcnc4, Kcnd2, Kcng1, Kcng2, Kcng3, Kcnh8, Kcnip4, Kcnj3, Kcnj6, Kcnk12, Kcnk13, Kcnk2, Kcnk9, Kcnn2, Kcnn3, Kcns2, Kcns3, Kcnv1, Kctd17, Kctd8, Kdelr3, Kdm2a,
Khdrbs2, Khdrbs3, Kif14, Kif21a, Kif26a, Kif26b, Kif2b, Kif3a, Kif4-ps, Kit, Kitl, Kl, Klc3, Klf14, Klf15, Klf2, Klf3, Klf4, Klf5, Klf9, Klhl1, Klhl22, Klhl29, Klk1b7-ps, Mafa,
Kpna1, Krt32, Krt6b, Krtap1-4, Krtap1-5, Krtap10-31, Krtap10-4, Krtap11-1, Krtap12-1, Krtap12-21, Krtap12-22, Krtap12-23, Krtap13-20, Krtap13-21, Krtap13-24, Krtap14, Krtap16-3, Krtap19-1, Krtap19-3, Krtap19-4, Krtap19-5, Krtap19-9b, Krtap20-2, Krtap21-1, Krtap22-2,
Krtap31-2, Krtap4-13, Krtap4-16, Krtap4-20, Krtap4-21, Krtap4-25, Krtap4-26, Krtap4-27, Krtap4-6, Krtap4-7, Krtap4-8, Krtap4-9, Krtap6-3, Krtap6-5, Krtap6-6, Krtap6-7, Krtap8-1, Krtap9-1, Krtap9-20, Krtap9-21, Krtap9-22, Krtap9-5, Ksr1, Ktn1, Kyat3,
L1td1, L3mbtl4, Lad1, Lama2, Lamp5, Laptm4b, Large1, Lbx1, Ldoc1, Lemd1, Lenep, Lfng, Lgi2, Lhfpl5, Lhx1, Lhx1os, Lhx2, Lhx4, Lhx5, Lhx8, Lin28a, Lin7a, Lingo2, Lipi, Tbx1,
Lmcd1, Lmo1, Lmo3, Lmod1, Lmx1a, Lmx1b, LOC100043315, LOC100048884, Lox, Loxl1, Lratd1, Lratd2, Lrfn3, Lrfn5, Lrg1, Lrig3, Lrrc10b, Lrrc4, Lrrc4c, Lrrc7, Lrriq1, Lrrk2, Lrrtm1, Lrrtm3, Lrrtm4,
Lsamp, Ltbp2, Lurap1l, Luzp2, Luzp4, Lypd6b, Lyplal1, Lyrm7os, Lyzl4, M1ap, Mab21l1, Macc1, Macroh2a2, Maea, Maf, Mafb, Maff, Magea9, Mageb1, Mageb2, Magel2, Magi2, Maml1, Maml2, Man1c1,
Maneal, Maoa, Map10, Map1lc3a, Map7, Mapk8ip1, Mapt, Marchf11, Marveld1, Mast4, Matk, Mdga1, Mdga2, Mecom, Med12l, Meg3, Megf6, Megf9, Meioc, Meis1, Meis2, Mep1a, Hgf, Mex3b, Mgat4e,
Mgat4f, Mgat5b, Miat, Mier2, Miga2, Mir101c, Mir103-1, Mir10b, Mir1187, Mir1188, Mir1199, Mir124-2hg, Mir124a-2, Mir124a-3, Mir1251, Mir125b-2, Mir127, Mir128-2, Mir132, Mir134, Mir136, Mir137, Mir146, Mir154, Mir1839,
Mir1897, Mir1901, Mir1906-1, Mir1907, Mir1946a, Mir1948, Mir1952, Mir1964, MIR1965, Mir196b, Mir203, Mir212, Mir219a-1, Mir299a, Mir300, Mir3071, Mir3072, Mir3093, MIR3096, Mir3099, Mir3106, Mir323, Mir326, Mir329, Mir335,
Mir337, Mir341, Mir344, Mir344-2, Mir344c, Mir344d-2, Mir344d-3, Mir344e, Mir344f, Mir344g, Mir3473c, Mir369, Mir382, Mir3968, Mir409, Mir410, Mir412, Mir468, Mir5103, Mir539, Mir541, Mir543, Mir615, Mir684-2, Mir688,
Mir691, Mir692-1, Mir710, Mir804, Mir873a, Mir876, Mir882, Mir883a, Mir9-1, Mir9-3, Mir99a, Mir99ahg, Mira, Mirlet7c-1, Mirt1, Mkrn3, Mkx, Mllt3, Mlxipl, Atr, Mme, Mmp16, Mmp17, Mmp1b, Mmp2,
Mmrn1, Mnx1, Morc2a, Morf4l1-ps1, Mplkipl1, Mpped1, Mrgpra4, Mrgprb8, Ms4a18, Msantd5f1, Msantd5f10, Msantd5f6, Msantd5f7, Msantd5f8, Msantd5f9, Msc, Msx1, Msx3, Mtcl1, Mterf1a, Mtln, Mtus2, Muc4, Mup10, Mup11,
Mup12, Mup13, Mup14, Mup16, Mup17, Mup19, Mup2, Mup15, Mup5, Mup7, Mup8, Mup9, Mycn, Mycs, Myef2l, Myf5, Myf6, Myh10, Myo10, Myo1b, Myo5b, Myom2, Myrip, N4bp3, Naa38,
Nags, Nap1l3, Napsa, Nat8f5, Nat8l, Nav3, Nbea, Ncam2, Ncapg2, Ncoa4, Ncs1, Ndn, Ndnf, Ndst4, Nectin3, Nefh, Nefl, Nefm, Negr1, Nell1, Nell2, Nes, Neto1, Neurl1a, Neurod2,
Neurog1, Neurog2, Nf2, Nfia, Nfib, Nfix, Nhlh2, Nicol1, Nit1, Nkain2, Nktr, Nkx2-3, Nkx2-4, Nkx3-2, Nkx6-2, Nlgn1, Nlrp5, Nlrp5-ps, Nmral1, Nnat, Nog, Nol4, Nop9, Notch4, Notum,
Nova1, Nox4, Npas1, Npas2, Npnt, Npr1, Npr3, Nptx1, Nptx2, Nptxr, Nr2e1, Nr2f1, Nr2f1os, Nr2f2, Nrarp, Nrbp2, Nrg1, Nrg3, Nrg3os, Nrip1, Nrtn, Nrxn1, Nsd1, Nsg1, Nt5c2,
Ntan1, Ntn1, Ntng1, Ntrk3, Nts, Nucb1, Nudt12, Nup50l, Nwd1, Nwd2, Nxnl1, Nxph1, Oasl1, Obox1, Obox2, Obox3, Obox7, Obscn, Obsl1, Ocstamp, Odf2, Ogfod2, Ogfod3, Ogfrl1, OLFR301,
Olig1, Olig2, Onecut1, Onecut2, Onecut3, Oog1, Oog2, Oog3, Oplah, Oprd1, Or10ab5, Or10ad1c, Or10ag53, Or10ag57, Or10ag59, Or10ag60, Or10al2, Or10al4, Or10al7, Or10am5, Or10u3, Or12e10, Or12e13, Or12e7, Or12e8,
Or12e9, Or13c7d, Or13g1, Or14a256, Or14a257, Or14a258, Or14a260, Or14c39, Or14c40, Or14c41, Or14c43, Or14c45, Or14c46, Or14j1, Or14j5, Or14j6, Or14j7, Or14j8, Or1p1c, Or1r1, Or2ah1, Or2av9, Or2b4, Or2bd2, Or2g1,
Or2g25, Or2g7, Or2h15, Or2j3, Or2n1, Or2n1b, Or2n1c, Or2v2, Or2y16, Or2y3, Or2y7, Or4a2, Or4a27, Or4a39, Or4a47, Or4a66, Or4a67, Or4a68, Or4a69, Or4a71, Or4a72, Or4a74, Or4a75, Or4a76, Or4a77,
Or4a78, Or4a79, Or4a80, Or4a81, Or4c1, Or4c100, Or4c101, Or4c102, Or4c103, Or4c104, Or4c108, Or4c109, Or4c10b, Or4c11, Or4c110, Or4c111, Or4c112, Or4c113, Or4c114, Or4c115, Or4c116, Or4c117, Or4c120, Or4c121, Or4c122,
Or4c123, Or4c124, Or4c125, Or4c15, Or4c15b, Or4c29, Or4c58, Or4d6, Or4f4b, Or4f52, Or4f53, Or4f7, Or4g16, Or4g17, Or4k35, Or4k36, Or4k38, Or4k40, Or4k41, Or4k42, Or4k45, Or4k48, Or4k50, Or4k52, Or4k77,
Or4p18, Or4p19, Or4p20, Or4p21, Or4p22, Or4p23, Or4p7, Or4p8, Or52n4b, Or56b1b, Or5ac15, Or5al1, Or5al5, Or5al6, Or5al7, Or5aq1, Or5aq1b, Or5aq6, Or5aq7, Or5ar1, Or5as1, Or5be3, Or5bw2, Or5d14, Or5d16,
Or5d18, Or5d36, Or5d37, Or5d38, Or5d39, Or5d40, Or5d41, Or5d43, Or5d47, Or5i1, Or5j3, Or5k8, Or5l13, Or5m10, Or5m10b, Or5m11, Or5m11b, Or5m13b, Or5m3, Or5m3b, Or5m8, Or5m9, Or5m9b, Or5p67, Or5p70,
Or5p76, Or5p79, Or5t16, Or5t18, Or5t5, Or5t7, Or5v1b, Or5w1, Or5w10, Or5w13, Or5w14, Or5w19, Or5w1b, Or5w20, Or5w22, Or6aa1, Or6d12, Or6f1, Or6z1, Or6z3, Or6z5, Or6z6, Or6z7, Or8i2, Or8j3,
Or8j3b, Or8j3c, Or8k1, Or8k17, Or8k18, Or8k22, Or8k31, Or8k41, Or8u8, Or8u9, Or9g10, Or9g19, Or9g20, Or9g3, Or9g4b, Or9g8, Or9m2, Orai2, Osbpl10, Osr2, Otop3, Otp, Otud7a, Ovol1, Ovol2,
Oxct2a, Oxct2b, Oxgr1, Oxtr, P2ry1, P3h2, Pabpc4l, Pabpc5, Pak5, Pam, Pantr1, Panx2, Paqr9, Parp12, Parp8, Pawr, Pax1, Pax2, Pax3, Pax5, Pax9, Pbp2, Pcbp2, Pcdh1, Pcdh10,
Pcdh11x, Pcdh15, Pcdh20, Pcdh7, Pcdh8, Pcdh9, Pcdha1, Pcdha10, Pcdha11, Pcdha12, Pcdha2, Pcdha3, Pcdha4, Pcdha4b, Pcdha5, Pcdha6, Pcdha7, Pcdha8, Pcdha9, Pcdhac1, Pcdhac2, Pcdhb1, Pcdhb17, Pcdhb18, Pcdhb21,
Pcdhb22, Pcdhb5, Pcdhb6, Pcdhb7, Pcdhb8, Pcdhb9, Pcdhga10, Pcdhga11, Pcdhga12, Pcdhga5, Pcdhgb1, Pcdhgb2, Pcdhgb4, Pcdhgb5, Pcdhgb6, Pcdhgb8, Pcdhgc3, Pclo, Pcsk6, Pdcd7, Pde10a, Pde4a, Pde5a, Pdgfa, Pdgfb,
Pdgfra, Pdha2, Pdhx, Pdia5, Pdk1, Pdpr, Pdxk-ps, Pdxp, Pdzph1, Pdzrn4, Peg10, Peg13, Peg3, Peli2, Pfdn2, Pfn4, Pglyrp3, Pgr, Pgr15l, Phlda2, Phospho1, Phpt1, Phyhipl, Pigz, Pik3c2g,
Pik3ip1, Pik3r6, Pilrb1, Pinc, Pinlyp, Pitx1, Pitx2, Piwil1, Pkia, Pkib, Plaat1, Platr5, Platr7, Plcxd1, Plcxd2, Plcz1, Pld4, Plek2, Plekha1, Plekha5, Plekhg4, Pls3, Plxdc2, Plxnb2, Pm20d2,
Pnma2, Pnma8b, Pnpla1, Pom121l12, Popdc3, Potefam1, Pou3f1, Pou3f2, Pou3f3, Pou3f4, Pou4f1, Pou4f2, Pou4f3, Pparg, Ppargc1a, Ppfia2, Ppl, Ppp1r14bl, Ppp1r26, Ppp1r36, Ppp1r3d, Ppp1r3g, Ppp1r9a, Ppp2r2c, Pramel13,
Pramel15, Pramel16, Pramel21, Pramel22, Pramel24, Pramel25, Pramel26, Pramel27, Pramel30, Pramel31, Pramel39-ps, Pramel4, Pramel48, Pramel50, Pramel51, Pramel55, Pramel61, Prb1b, Prb1c, Prdm12, Prdm6, Prex2, Prh1, Prickle1, Prkcz,
Prkd1, Pkd2, Prkd3, Rax, Prmt8, Prob1, Proca1, Prodh, Prodh2, Prok2, Proser2, Prp2, Prph, Prpsap1, Prr18, Prr23a1, Prr23a3, Prss12, Prss23, Prss28, Prss52, Psg-ps1, Ptchd3, Ptchd4, Ptf1a,
Ptgdr2, Ptger3, Ptpn13, Ptprd, Ptprg, Ptprk, Ptprm, Ptprs, Ptprt, Pus7, Pwp1, Pxdc1, Pxn, Pxt1, Pygo1, Qprt, Rab11fip3, Rab34, Rab37, Rab3c, Rabep2, Rac2, Rac3, Radil, Rai14,
Ranbp17, Rap1gds1, Rap2b, Rasd2, Rasef, Rasgef1c, Rasgrf1, Rasgrf2, Rassf10, Rassf9, Rbfox1, Rbfox3, Rbl1, Rbm24, Rbmxl2, Rbpms2, Rcan2, Rdh1, Rdh19, Reg1, Reg2, Reg3a, Reg3b, Reg3d, Reg3g,
Reln, Reno1, Rergl, Resp18, Retnlb, Retnlg, Rffl, Rflna, Rgs7bp, Rhbdf1, Rian, Rilp, Rimbp3, Rimklb, Rims2, Rin3, Ripor2, Rmst, Rn4.5s, Rnf130, Rnf135, Rnf187, Rnf215, Rnf217, Rnf220,
Rnf26, Snurf, Ror2, Rph3al, Rpl10l, Rpl22, Rpl23, Rprl1, Rprl2, Rprl3, Rprm, Rps15a-ps6, Rps4l, Rptor, Rrn3, Rtn4rl1, Rundc3b, Runx1t1, Rxfp2, Ryr2, Sack1f, Sall1, Sall3, Sall4, Samd5,
Satb1, Scaf4, Scand1, Scap, Scarf2, Scgb1b20, Scgb1b29, Scgb1b3, Scgb1b30, Scgb2b19, Scgb2b23-ps, Scn4a, Scn7a, Scn8a, Scn9a, Scoc, Scrt1, Scyl1, Sdc1, Sdk1, Sdk2, Tdh, Sec22a, Sec24c, Sel1l3,
Selenon, Sema3a, Sema3d, Sema3e, Sema5b, Sema6a, Semp2l1, Senp6, Septin14, Septin9, Setdb1, Sez6, Sez6l2, Sfrp1, Sfrp5, Sp5, Sgce, Sgcz, Sgk2, Sgms1, Sgms1os1, Sgo2b, Sgpp2, Sgsm1, Sh2d1b1,
Sh3gl3, Sh3rf3, Shank3, She, Shisa3, Shisa6, Shisa9, Shroom1, Sidt1, Silc1, Sim1, Sim2, Six2, Skint11, Skint3, Skint6, Skor1, Skor2, Slamf9, Slc15a5, Slc16a14, Slc16a3, Slc16a7, Slc17a6, Slc18a3,
Slc22a12, Slc22a13, Slc22a21, Slc24a2, Slc24a3, Mup1, Slc25a27, Slc25a38, Slc29a4, Slc2a2, Slc2a7, Slc30a3, Slc35d3, Slc35f1, Slc36a3, Slc38a4, Slc43a1, Slc44a5, Slc5a12, Slc5a5, Slc6a15, Slc7a10, Slc7a11, Slc7a15, Slc8a1,
Slc8b1, Slc9a2, Slc9a9, Slco1a4, Slco1a6, Slco1a8, Slco6d1, Slit2, Slit3, Slitrk1, Slitrk2, Slitrk3, Slitrk4, Slitrk5, Smad1, Smad6, Smarca5, Smgc, Smim17, Smim45, Snap25, Snap91, Snca, Sned1, Snhg26,
Snhg6, Snora68, Snord37, Snx18, Snx22, Snx7, Socs3, Sohlh2, Sowaha, Sowahb, Sox1, Sox11, Sox12, Sox13, Sox17, Sox18, Sox1ot, Sox21, Sox2ot, Sox3, Sox30, Sox4, Sp9, Spata21, Spata22,
Spata31e2, Spata31e5, Spats2l, Spdef, Spdye4a, Speer1h, Speer4a1, Speer4b, Speer4f1, Spin1, Spmip4, Spock2, Spock3, Spop, Spout1, Sprr1a, Sprr1b, Sprr2a1, Sprr2a2, Sprr2b, Sprr2d, Sprr2e, Sprr2f, Sprr2g, Sprr2h,
Sprr2i, Sprr2j-ps, Sprr2k, Sprr3, Sprr4, Spry1, Spsb4, Sptbn2, Srebf1, Srgap1, Srprb, Srrm4os, Srrt, Srxn1, Sspn, Sstr1, Ssx2ip, St6gal2, Stac, Stac2, Stag3, Stc2, Stmn2, Stpg2, Stxbp3-ps,
Stxbp6, Sulf2, Sult2a1, Sult2a4, Sult2a6, Sult2a7, Sult2a8, Sumf2, Sumo3, Susd1, Susd3, Sv2c, Syce3, Sycn, Sycp1, Sycp1-ps1, Sycp2, Syde2, Syk, Syndig1, Synm, Sys1, Syt10, Syt9, Tacstd2,
Tafa1, Tafa5, Tamm41, Tanc1, Tas2r102, Tas2r104, Tas2r105, Tas2r106, Tas2r107, Tas2r110, Tas2r113, Tas2r116, Tas2r121, Tas2r122, Tas2r125, Tas2r131, Tas2r136, Tasor, Tbr1, Tbx18, Tbx2, Tbx21, Tbx3os1, Tbx3os2, Tbx6,
Tcea3, Tcf7l1, Tcf7l2, Tcfl5, Tcl1b3, Tcp10a, Tcp10b, Tcp11, Tdrd9, Tdrg1, Tead1, Tead4, Tenm4, Tent5a, Tesc, Tescl, Tesmin, Tex101, Tex13c1, Tfap2a, Tfap2c, Tfap2e, Tgfa, Tgfb2, Tgfbr3,
Tha1, Themis3, Thpo, Timd4, Timm8a2, Tjp1, Tlcd4, Tle2, Tll1, Tlnrd1, Tlx2, Tmbim1, Tmbim4, Tmc2, Tmc7, Tmeff2, Tmem102, Tmem121, Tmem121b, Tmem132b, Tmem132cos, Tmem132e, Tmem178, Tmem185b, Tmem200b,
Tmem212, Tmem229a, Tmem233, Tmem242, Tmem243, Tmem270, Tmem47, Tmprss12, Tmprss15, Tmtc1, Tnfaip2, Tnfrsf21, Tnfrsf22, Tnfsf10, Tnik, Tnip1, Tnpo3, Tnrc18, Tnxb, Tollip, Tom1l1, Tox3, Tpbg, Tpbgl, Tpbpa,
Tpbpb, Trak2, Tram1l1, Trank1, Trat1, Trdn, Treh, Trhde, Tril, Trim17, Trim47, Trim52, Trim54, Trim60, Trim61, Trim67, Trim71, Trim80, Trio, Trmt10c, Trmt9b, Trp73, Trpc1, Trps1, Trpv2,
Tsc22d1, Tsga8, Tshz2, Tshz3, Tsnax, Tspan18, Ttc21b, Ttc34, Ttll13, Tuba3a, Tug1, Tulp2, Tusc1, Twist1, Twist2, Tymp, Tyrp1, Ube2l6, Ube2ql1, Ube2u, Ubqln2, Ubr5, Uggt2, Ugt1a1, Ugt8a,
Uimc1, Unc5b, Unc5c, Upk3b, Upp2, Uros, Ush1g, Usp43, Usp53, Ust, Utf1, Vamp3, Vars1, Vash2, Vat1l, Vav3, Vax1, Vdac1, Vegfc, Vgf, Vipr1, Vldlr, Vmn1r-ps79, Vmn1r100, Vmn1r101,
Vmn1r103, Vmn1r104, Vmn1r107, Vmn1r112, Vmn1r113, Vmn1r114, Vmn1r115, Vmn1r116, Vmn1r117, Vmn1r118, Vmn1r119, Vmn1r120, Vmn1r121, Vmn1r122, Vmn1r123, Vmn1r124, Vmn1r125, Vmn1r126, Vmn1r128, Vmn1r129, Vmn1r130, Vmn1r137, Vmn1r138, Vmn1r142, Vmn1r143,
Vmn1r148, Vmn1r149, Vmn1r151, Vmn1r152, Vmn1r155, Vmn1r157, Vmn1r158, Vmn1r159, Vmn1r160, Vmn1r165, Vmn1r167, Vmn1r168, Vmn1r169, Vmn1r170, Vmn1r171, Vmn1r172, Vmn1r173, Vmn1r240, Vmn1r241, Vmn1r243, Vmn1r244, Vmn1r246, Vmn1r247, Vmn1r250, Vmn1r252,
Vmn1r253, Vmn1r254, Vmn1r255, Vmn1r257, Vmn1r258, Vmn1r260, Vmn1r70, Vmn1r75, Vmn1r78, Vmn1r90, Vmn1r93, Vmn1r94, Vmn2r-ps158, Vmn2r-ps54, Vmn2r-ps60, Vmn2r104, Vmn2r29, Vmn2r34, Vmn2r37, Vmn2r44, Vmn2r45, Vmn2r52, Vmn2r60, Vmn2r63, Vmn2r69,
Vmn2r81, Vstm2b, Vwa5b1, Vwa5b2, Vwc2, Wasf3, Wdfy3, Wdr35, Wdr95, Wfdc12, Wfdc16, Wipf1, Wnk2, Wnt1, Wnt3, Wnt3a, Wnt7a, Wnt7b, Wnt8b, Wnt9a, Wnt9b, Wrap73, Wscd1, Wt1, Wwc1,
Xk, Xkr4, Xkr6, Xkr7, Xlr, Yap1, Ypel1, Zar1, Zbtb16, Zbtb22, Zbtb40, Zbtb47, Zbtb7c, Zc2hc1a, Zc3h11d, Zcchc14, Zcchc3, Zdhhc25, Zfand2a, Zfhx4, Zfp114, Zfp2, Zfp268, Zfp280d, Zfp352,
Zfp354a, Zfp354b, Zfp36l2, Zfp385b, Zfp42, Zfp423, Zfp445, Zfp462, Zfp488, Zfp493, Zfp503, Zfp516, Zfp521, Zfp534, Zfp536, Zfp575, Zfp579, Zfp595, Zfp60, Zfp600, Zfp623, Zfp641, Zfp646, Zfp663, Zfp668,
Zfp68, Zfp704, Zfp709, Zfp747, Zfp747l1, Zfp764, Zfp78, Zfp936, Zfp951, Zfp975, Zfp976, Zfp980, Zfp981, Zfp982, Zfp984, Zfp985, Zfp987, Zfp991, Zfp992, Zfp997, Zfp998, Zfpm2, Zfyve28, Zic1, Zic2,
Zic3, Zic5, Zim1, Zim3, Zmat4, Zmynd15, Znrf3, Znrf4, Zrsr2-ps1, Zscan18, Zscan4a, Zscan4c, Zscan4e
